Organism: Xenopus laevis
Source: Gene Ontology annotations
Aspect: biological process
Evidence codes: ISS sequence or structural similarity

Genes annotated directly (1):
- lyn.L (LYN proto-oncogene, Src family tyrosine kinase L homeolog): acts upstream of or within, ISS

Further genes annotated to more specific terms (61):
esr2.L, rwdd1.L, bglap.S, zfp36l2.S, ghsr.S, ttr.L, tyk2.L, stat3.L, agrp.S, ube3a.L, agtr1.L, trh.L, ptf1a.L, rarb.S, cpeb1.S, insr.L, irs2.L, meak7.L, grb2.S, rara.S, pdzk1ip1.S, nr3c1.S, esr1.S, irs4.L, rwdd1.S,
rarg.L, tbc1d4.S, trh.S, akt1.S, jak2.L, esr1.L, rarg.S, jak1.L, agtr1.S, syap1.L, cpeb1.L, ar.L, jak1.S, crhr1.2.L, irs1.S, rarb.L, irs1.L, ghsr.L, pik3r1.S, ube3a.S, grb2.L, mlnr.L, pparg.L, syap1.S, zfp36l2.L,
pelp1.L, pgr.S, irs4.S, nr3c1.L, crhr1.2.S, agrp.L, vdr.S, agtrap.L, tbc1d4.L, pik3r1.L, rara.L

GO term: response to hormone
Any process that results in a change in state or activity of a cell or an organism (in terms of movement, secretion, enzyme production, gene expression, etc.) as a result of a hormone stimulus.
Identifier: GO:0009725
Synonyms: response to hormone stimulus
Parent terms: is a response to endogenous stimulus; is a response to chemical
Child terms with annotated genes: cellular response to hormone stimulus (59); response to peptide hormone (29); response to estrogen (2); response to steroid hormone (13)
